SH3 9
Homo sapiens, Enrichr library Pfam Domains 2019

Set type: genes whose proteins contain a domain or belong to a family
Resource: https://pfam.xfam.org/

Genes (76):
- ABI2 (abl interactor 2)
- ABI3 (ABI family member 3)
- AMPH (amphiphysin)
- ARHGAP10 (Rho GTPase activating protein 10)
- ARHGAP12 (Rho GTPase activating protein 12)
- ARHGAP26 (Rho GTPase activating protein 26)
- ARHGAP32 (Rho GTPase activating protein 32)
- ARHGAP42 (Rho GTPase activating protein 42)
- ARHGEF16 (Rho guanine nucleotide exchange factor 16)
- ARHGEF19 (Rho guanine nucleotide exchange factor 19)
- ARHGEF26 (Rho guanine nucleotide exchange factor 26)
- ARHGEF38 (Rho guanine nucleotide exchange factor 38)
- ARHGEF5 (Rho guanine nucleotide exchange factor 5)
- ARHGEF6 (Rac/Cdc42 guanine nucleotide exchange factor 6)
- ASAP2 (ArfGAP with SH3 domain, ankyrin repeat and PH domain 2)
- BAIAP2 (BAR/IMD domain containing adaptor protein 2)
- BAIAP2L1 (BAR/IMD domain containing adaptor protein 2 like 1)
- BAIAP2L2 (BAR/IMD domain containing adaptor protein 2 like 2)
- BIN1 (bridging integrator 1)
- CASS4 (Cas scaffold protein family member 4)
- CD2AP (CD2 associated protein)
- CTTN (cortactin)
- DBNL (drebrin like)
- DNMBP (dynamin binding protein)
- DOCK1 (dedicator of cytokinesis 1)
- EFS (embryonal Fyn-associated substrate)
- FCHSD1 (FCH and double SH3 domains 1)
- FCHSD2 (FCH and double SH3 domains 2)
- FNBP1 (formin binding protein 1)
- FUT8 (fucosyltransferase 8)
- GAS7 (growth arrest specific 7)
- ITSN1 (intersectin 1)
- ITSN2 (intersectin 2)
- LASP1 (LIM and SH3 protein 1)
- MAP3K10 (mitogen-activated protein kinase kinase kinase 10)
- MAP3K11 (mitogen-activated protein kinase kinase kinase 11)
- MAP3K21 (mitogen-activated protein kinase kinase kinase 21)
- MAP3K9 (mitogen-activated protein kinase kinase kinase 9)
- MAPK8IP1 (mitogen-activated protein kinase 8 interacting protein 1)
- MAPK8IP2 (mitogen-activated protein kinase 8 interacting protein 2)
- MYO1F (myosin IF)
- NCK1 (NCK adaptor protein 1)
- NCK2 (NCK adaptor protein 2)
- NEB (nebulin)
- NEBL (nebulette)
- NEDD9 (neural precursor cell expressed, developmentally down-regulated 9)
- NOSTRIN (nitric oxide synthase trafficking)
- PACSIN1 (protein kinase C and casein kinase substrate in neurons 1)
- PACSIN3 (protein kinase C and casein kinase substrate in neurons 3)
- PEX13 (peroxisomal biogenesis factor 13)
- PPP1R13L (protein phosphatase 1 regulatory subunit 13 like)
- PSTPIP1 (proline-serine-threonine phosphatase interacting protein 1)
- RIMBP2 (RIMS binding protein 2)
- RIMBP3 (RIMS binding protein 3)
- RIMBP3B (RIMS binding protein 3B)
- RIMBP3C (RIMS binding protein 3C)
- RUSC1 (RUN and SH3 domain containing 1)
- SH3BP4 (SH3 domain binding protein 4)
- SH3D19 (SH3 domain containing 19)
- SH3GLB1 (SH3 domain containing GRB2 like, endophilin B1)
- SH3GLB2 (SH3 domain containing GRB2 like, endophilin B2)
- SH3KBP1 (SH3 domain containing kinase binding protein 1)
- SH3RF1 (SH3 domain containing ring finger 1)
- SH3RF2 (SH3 domain containing ring finger 2)
- SH3RF3 (SH3 domain containing ring finger 3)
- SNX18 (sorting nexin 18)
- SNX33 (sorting nexin 33)
- SORBS1 (sorbin and SH3 domain containing 1)
- SORBS2 (sorbin and SH3 domain containing 2)
- SORBS3 (sorbin and SH3 domain containing 3)
- SRMS (src-related kinase lacking C-terminal regulatory tyrosine and N-terminal myristylation sites)
- STAC2 (SH3 and cysteine rich domain 2)
- TNK2 (tyrosine kinase non receptor 2)
- TSPOAP1 (TSPO associated protein 1)
- UBASH3A (ubiquitin associated and SH3 domain containing A)
- UBASH3B (ubiquitin associated and SH3 domain containing B)
